GO term: cognition
Species: Xenopus laevis
Database: Gene Ontology annotations
Description: The operation of the mind by which an organism becomes aware of objects of thought or perception; it includes the mental activities associated with thinking, learning, and memory.
Identifier: GO:0050890
Parent terms: is a nervous system process
Child terms with annotated genes: learning or memory (3)
Aspect: biological process
Evidence codes: IEA electronic annotation

Genes annotated directly (3):
- chrm1.L (cholinergic receptor, muscarinic 1 L homeolog): acts upstream of or within, IEA
- chrm1.S (cholinergic receptor, muscarinic 1 S homeolog): acts upstream of or within, IEA
- grm5.S (glutamate receptor, metabotropic 5 S homeolog): acts upstream of or within, IEA

Further genes annotated to more specific terms (3):
- foxb1.S (forkhead box B1 S homeolog)
- app.L (amyloid beta precursor protein L homeolog)
- app.S (amyloid beta precursor protein S homeolog)
